Organism: Homo sapiens
Source: miEAA, miRTarBase mature

microRNAs (2):
hsa-miR-222-3p, hsa-miR-92a-3p

microRNA set: SV2A
